Gene list: decreased interleukin-17 secretion
Species: Mus musculus (genes given as human orthologs)
Database: Harmonizome dataset MPO Gene-Phenotype Associations
Description: reduction in the production or release of a proinflammatory cytokine produced primarily by T-cells or their precursors (Mammalian Phenotype Ontology, MP_0008682)
Link: http://www.informatics.jax.org/searches/Phat.cgi?id=MP:0008682
Set type: phenotype
Association: gene-phenotype associations from phenotyping studies of knockout mice
Measurement: association by various assays depending on phenotype

Genes (22):
- BATF (basic leucine zipper ATF-like transcription factor)
- CD274 (CD274 molecule)
- CLEC6A (C-type lectin domain containing 6A)
- CRTAM (cytotoxic and regulatory T cell molecule)
- IL12B (interleukin 12B)
- IL17A (interleukin 17A)
- IL17C (interleukin 17C)
- IL17F (interleukin 17F)
- IL17RA (interleukin 17 receptor A)
- IL17RB (interleukin 17 receptor B)
- IL21R (interleukin 21 receptor)
- IL23A (interleukin 23 subunit alpha)
- IL36R (interleukin 36 receptor)
- IL6 (interleukin 6)
- ITGAX (integrin subunit alpha X)
- LTBR (lymphotoxin beta receptor)
- MAP4K3 (mitogen-activated protein kinase kinase kinase kinase 3)
- NFIL3 (nuclear factor, interleukin 3 regulated)
- NLRP10 (NLR family pyrin domain containing 10)
- PRKCQ (protein kinase C theta)
- RFTN1 (raftlin, lipid raft linker 1)
- TNFSF13 (TNF superfamily member 13)
